Organism: Saccharomyces cerevisiae S288C
Source: Gene Ontology annotations
Aspect: biological process
Evidence codes: IMP mutant phenotype

Genes annotated directly (1):
- AGP2 (Agp2p): involved in, IMP PMID:23755272

GO term: positive regulation of polyamine transmembrane transport
Any process that activates or increases the frequency, rate or extent of polyamine transmembrane transport.
Identifier: GO:1902269
Synonyms: up regulation of polyamine transmembrane transport; up-regulation of polyamine transmembrane transport; upregulation of polyamine transmembrane transport
Parent terms: is a positive regulation of transmembrane transport; is a regulation of polyamine transmembrane transport
Regulates: positively regulates polyamine transmembrane transport
